Solute carrier family 47 (SLC47)
Homo sapiens, HGNC gene groups

References: PMID:23506899.

Identifier: HGNC group 2197
Parent terms: subgroup of Solute carrier families (SLC)

Members (2):
- SLC47A2 (solute carrier family 47 member 2)
- SLC47A1 (solute carrier family 47 member 1)
